# LINC02235

Organism: Homo sapiens
Source: Enrichr library lncHUB lncRNA Co-Expression
Set type: genes whose expression correlates most with the named gene across public RNA-seq samples
Resource: https://amp.pharm.mssm.edu/lnchub/

Genes (100):
- ING5 (inhibitor of growth family member 5)
- ZNF559-ZNF177 (ZNF559-ZNF177 readthrough)
- RNF146 (ring finger protein 146)
- GOLGA8A (golgin A8 family member A)
- TDRP (testis development related protein)
- IVD (isovaleryl-CoA dehydrogenase)
- PNKP (polynucleotide kinase 3'-phosphatase)
- ZNF821 (zinc finger protein 821)
- SLC25A29 (solute carrier family 25 member 29)
- TLE5 (TLE family member 5, transcriptional modulator)
- PIGH (phosphatidylinositol glycan anchor biosynthesis class H)
- C3orf62 (chromosome 3 open reading frame 62)
- ZNF596 (zinc finger protein 596)
- GOLGA8B (golgin A8 family member B)
- FBXL9P (F-box and leucine rich repeat protein 9, pseudogene)
- BRD3OS (BRD3 opposite strand)
- CERS4 (ceramide synthase 4)
- PLEKHH1 (pleckstrin homology, MyTH4 and FERM domain containing H1)
- ARVCF (ARVCF delta catenin family member)
- MPI (mannose phosphate isomerase)
- NICN1 (nicolin 1, tubulin polyglutamylase complex subunit)
- ZACN (zinc activated ion channel)
- LUC7L (LUC7 like)
- NEIL1 (nei like DNA glycosylase 1)
- SGSM2 (small G protein signaling modulator 2)
- ZSCAN1 (zinc finger and SCAN domain containing 1)
- RIC3 (RIC3 acetylcholine receptor chaperone)
- ZNF540 (zinc finger protein 540)
- RBM6 (RNA binding motif protein 6)
- ZNF404 (zinc finger protein 404)
- CFAP70 (cilia and flagella associated protein 70)
- DNAJB2 (DnaJ heat shock protein family (Hsp40) member B2)
- FAM219B (family with sequence similarity 219 member B)
- PLA2G6 (phospholipase A2 group VI)
- SDR39U1 (short chain dehydrogenase/reductase family 39U member 1)
- GTF2IRD2 (GTF2I repeat domain containing 2)
- GABARAP (GABA type A receptor-associated protein)
- FMC1 (formation of mitochondrial complex V assembly factor 1)
- ZMAT1 (zinc finger matrin-type 1)
- ZNF226 (zinc finger protein 226)
- ZNF862 (zinc finger protein 862)
- TADA3 (transcriptional adaptor 3)
- TMEM80 (transmembrane protein 80)
- LMF1 (lipase maturation factor 1)
- SERGEF (secretion regulating guanine nucleotide exchange factor)
- ZNF582 (zinc finger protein 582)
- DNAJC28 (DnaJ heat shock protein family (Hsp40) member C28)
- APBB3 (amyloid beta precursor protein binding family B member 3)
- UPF3A (UPF3A regulator of nonsense mediated mRNA decay)
- ZNF10 (zinc finger protein 10)
- EPOR (erythropoietin receptor)
- IL18BP (interleukin 18 binding protein)
- WBP1 (WW domain binding protein 1)
- SNRPN (small nuclear ribonucleoprotein polypeptide N)
- ANKS3 (ankyrin repeat and sterile alpha motif domain containing 3)
- ZNF446 (zinc finger protein 446)
- ENTREP1 (endosomal transmembrane epsin interactor 1)
- WDR6 (WD repeat domain 6)
- ZNF76 (zinc finger protein 76)
- TMEM42 (transmembrane protein 42)
- BEX4 (brain expressed X-linked 4)
- PNPLA7 (patatin like domain 7, lysophospholipase)
- PHF1 (PHD finger protein 1)
- MRFAP1L1 (Morf4 family associated protein 1 like 1)
- GKAP1 (G kinase anchoring protein 1)
- ZNF177 (zinc finger protein 177)
- INO80B-WBP1 (INO80B-WBP1 readthrough (NMD candidate))
- SH2B1 (SH2B adaptor protein 1)
- EXD3 (exonuclease 3'-5' domain containing 3)
- ZFP2 (ZFP2 zinc finger protein)
- ABHD14A (abhydrolase domain containing 14A)
- ZNF471 (zinc finger protein 471)
- FAAH (fatty acid amide hydrolase)
- BBIP1 (BBSome interacting protein 1)
- ZNF135 (zinc finger protein 135)
- SLC25A27 (solute carrier family 25 member 27)
- ZSCAN18 (zinc finger and SCAN domain containing 18)
- DCAKD (dephospho-CoA kinase domain containing)
- DALRD3 (DALR anticodon binding domain containing 3)
- C19orf18 (chromosome 19 open reading frame 18)
- HDHD2 (haloacid dehalogenase like hydrolase domain containing 2)
- ZNF667 (zinc finger protein 667)
- CDRT4 (CMT1A duplicated region transcript 4)
- CLK1 (CDC like kinase 1)
- CIRBP (cold inducible RNA binding protein)
- PTOV1 (PTOV1 extended AT-hook containing adaptor protein)
- RABEP2 (rabaptin, RAB GTPase binding effector protein 2)
- SNRNP35 (small nuclear ribonucleoprotein U11/U12 subunit 35)
- DMAP1 (DNA methyltransferase 1 associated protein 1)
- GATD1 (glutamine amidotransferase class 1 domain containing 1)
- COQ4 (coenzyme Q4)
- IP6K2 (inositol hexakisphosphate kinase 2)
- COA5 (cytochrome c oxidase assembly factor 5)
- MTERF2 (mitochondrial transcription termination factor 2)
- MTFR1L (mitochondrial fission regulator 1 like)
- ZNF577 (zinc finger protein 577)
- BRICD5 (BRICHOS domain containing 5)
- PCED1A (PC-esterase domain containing 1A)
- SAFB2 (scaffold attachment factor B2)
- ZNF419 (zinc finger protein 419)
